Gene list: PMC9174882-EMMM-14-e15816-s002.xlsx-ThCell GeneSigs-GSE24574 BCL6 LOW TFH VS NAIVE CD4 TCELL UP
Species: Homo sapiens
Database: Enrichr library Rummagene signatures
Study: PMC9174882, GSE24574
Set type: gene sets mined from supplementary tables of open-access papers
Resource: https://rummagene.com/

Labelled up (212):
ABI2, ACADVL, ACTR1B, ADGRE2, ADGRE5, ADM, ADORA2A, AGT, ALDH1A1, ALDH1B1, AMPD2, APOB, APOBEC3B, APOBEC3D, APOBEC3F, APOBEC3G, APOBEC3H, ARAP1, ARHGAP44, ATOX1, BCAT2, BICRAL, BLZF1, BRME1, BTRC,
CACNB2, CASP2, CBX5, CCND1, CD52, CD5L, CD72, CD81, CDK2AP2, CNOT9, COG2, COX6C, CX3CR1, CXCL1, CXCL2, CXCL3, CYB5R3, CYC1, CYP4F3, DBI, DCTN3, DDIT4, DNAJC9, DNTT, DUSP5,
ECI1, ECPAS, EHMT2, ELOVL2, EPHB6, ESRRA, FAM53B, FAP, FBXO46, FCER1G, FGFR1, GADD45A, GALNT2, GATA6, GDF10, GNG4, GNRH1, GPR4, GRM7, GSS, GTF2H2, GTF2H2C, GTF2H2C_2, GTPBP6, GUSB,
GYPC, H3-3A, H3-5, HBB, HBD, HDGF, HOPX, HOXB2, HS2ST1, ICOS, ID3, IFNAR1, IFNGR2, IL12B, IL16, INPP5A, IPO9, IRF7, ISG15, ITGB7, IVD, JADE3, KCNJ8, KSR1, LASP1,
LDAF1, LDB1, LDHC, LIG1, LOXL1, LRP10, MAD1L1, MAGEB1, MAGEB2, MAGEB4, MAPKBP1, MARCHF2, MARCO, MATN4, MEN1, MEST, MICAL3, NAA11, NDP, NDUFA6, NDUFS8, NINJ1, NME5, NTS, OS9,
PAFAH1B3, PC, PCCB, PDGFRL, PDXDC1, PDXDC2P, PELP1, PF4, PF4V1, PHKG1, PITPNM1, PLOD3, PNLIPRP2, POP7, POU2F2, PPIF, PPIL2, PPP6R2, PRKAA2, PSMD5, PTEN, PTTG1, PTTG2, PTTG3P, R3HDM1,
RAB13, RAD51, RARG, RASSF9, RBM17, RBM4B, RBM5, RGS10, RGS14, RGS2, RNF139, ROS1, RPL21, RPP30, RRP8, RTN2, RUNX3, S1PR4, SCCPDH, SCRIB, SELE, SEPHS2, SH3BP5, SH3GL2, SIVA1,
SIX1, SLC16A3, SLC19A1, SLC5A2, SMPD2, SMS, SP4, SPG7, SPTA1, SRSF6, STAT2, SULT1A1, SULT1A2, SULT1A3, SULT1A4, TAP1, TCAF1, TCFL5, TFAP4, TGIF2, TIMELESS, TMEM97, TNFAIP1, TNFRSF1B, TNPO2,
TRAF1, TUBB2A, TXNL4A, UHRF2, UNC13A, UQCRFS1, UQCRFS1P1, VAC14, VILL, WASF1, WNT8B, YIPF1
